# PDIA5

Organism: Homo sapiens
Source: miEAA, miRTarBase mature

microRNAs (11):
- hsa-miR-128-3p
- hsa-miR-216a-3p
- hsa-miR-26b-5p
- hsa-miR-27a-3p
- hsa-miR-27b-3p
- hsa-miR-3148
- hsa-miR-3681-3p
- hsa-miR-3688-3p
- hsa-miR-382-3p
- hsa-miR-513a-5p
- hsa-miR-6124
